PMC9169495-cd-21-0813 Supplementary Methods And Figures suppst1-st10.docx-7-ERBB3 ERBB3
Homo sapiens, Enrichr library Rummagene kinases

Study: PMC9169495
Set type: gene sets mined from supplementary tables of open-access papers
Resource: https://rummagene.com/

Genes (22):
- ERBB4 (erb-b2 receptor tyrosine kinase 4)
- ERG (ETS transcription factor ERG)
- ESR1 (estrogen receptor 1)
- EZH2 (enhancer of zeste 2 polycomb repressive complex 2 subunit)
- FANCA (FA complementation group A)
- FANCC (FA complementation group C)
- FANCD2 (FA complementation group D2)
- FANCE (FA complementation group E)
- FANCF (FA complementation group F)
- FANCG (FA complementation group G)
- FANCL (FA complementation group L)
- FBXW7 (F-box and WD repeat domain containing 7)
- FGF10 (fibroblast growth factor 10)
- FGF14 (fibroblast growth factor 14)
- FGF19 (fibroblast growth factor 19)
- FGF23 (fibroblast growth factor 23)
- FGF3 (fibroblast growth factor 3)
- FGF4 (fibroblast growth factor 4)
- FGF6 (fibroblast growth factor 6)
- FGFR1 (fibroblast growth factor receptor 1)
- FGFR2 (fibroblast growth factor receptor 2)
- TENT5C (terminal nucleotidyltransferase 5C)
